GO term: mevalonate kinase activity
Species: Macaca mulatta
Database: Gene Ontology annotations
Description: Catalysis of the reaction: (R)-mevalonate + ATP = (R)-5-phosphomevalonate + ADP + 2 H+.
Identifier: GO:0004496
Parent terms: is a kinase activity; is a phosphotransferase activity, alcohol group as acceptor
Aspect: molecular function
Evidence codes: IBA biological aspect of ancestor; IEA electronic annotation

Genes annotated directly (1):
- MVK (mevalonate kinase): enables, IEA; IBA
